# MBTPS2 (membrane bound transcription factor peptidase, site 2) (part 3 of 3)

Organism: Homo sapiens
Source: GTRD 20.06
Method: at least one ChIP-seq meta-cluster of the factor in the promoter, -1000 to +100 bp from the transcription start site

Bound genes, continued:
FBXO30, NEXN, TRIM27, ENY2, ZFPM1-AS1, MKS1, MANEAL, MSI2, AGK-DT, ERG28, ABL2, COMMD5, NXF1, ORC3, TRMT112, SPNS1, MYBL1, BRD3OS, VEZF1, BET1L, SMYD5, FANCL, PSMD7, AL590787.1, SPRYD3,
ENSG00000271680, ATP5MK, ENSG00000271855, CAPRIN2, MED17, TGS1, NOP53, ENSG00000268790, STX7, NLN, TOP1, ZNF17, BOP1, CAST, USP28, CD46, MICAL2, LBR, EDEM3, RHOB, FBXL13, AC006449.6, CHCHD7, CCDC25, PEX3,
RHOA, ENSG00000230658, COQ9, NRP1, WDR11-DT, MORN1, ENSG00000279951, SCAF11, ATP11A, ENSG00000229582, UGDH-AS1, FRMD6, KMT5C, AC012676.1, NDUFAB1, ENSG00000250061, SPATA17, PHLDB2, TMEM14B, NUCKS1, RPIA, STIM2, TMEM161A, RUSC2, NR2E3,
ZNF512B, ENSG00000279799, ZSCAN21, ZC3H14, XTBD1, PIGZ, WASL, F12, TXN, SYS1-DBNDD2, PMPCA, LOC105371200, BICD1, ZNF24, ENSG00000257052, DPP3, ZC3H15, FBXL3, GDI1, SH2D7, ZKSCAN2-DT, RNLS, SPAG4, HEXA-AS1, ATP5F1A,
PCTP, GTF3C3, PRICKLE3, AC008735.2, FAF2, TOMM34, SCAND3-AS1, SF3B5, FAXDC2, AC022509.3, KDM2A, BSN-DT, NRIP1, TBC1D8, MIR4767, KNOP1, IRF2BPL, ABCA5, ITGA2, METTL16, SPACA5, VAMP3, AGFG1, ENSG00000280571, CSRNP2,
DNM1, ZSCAN9, EIF3K, CTCF, TOMM22, Y_RNA, VPS13B, ACBD5, HDAC1, CCDC7, SHF, CAAP1, TMEM64, ENSG00000272104, CDC42SE2, ARFGAP2, SPATA6, TAOK3, RPS3A, MED14, REX1BD, TMEM268, FAM228B, RABL6, AKR7A2,
KHNYN, SPCS2, CNOT8, NOL11, AGPS-DT, LDHA, VAMP1, ANLN, FRG1CP, RPL39, ASF1B, MACF1, AL365436.2, ARHGAP4, TULP3, ARHGEF26-AS1, PACRG, ZBTB4, MIR130AHG, SF3B4, NUSAP1, KHDRBS3, WDR41, DECR2, PPP6C,
ENSG00000260093, NIPBL, ZFAND2A-DT, ENSG00000268173, AC073263.2, RPS6KA4, PCDHGC3, PYCR1, MAGT1, GYG1, FKBP3, SAPCD2, MTHFS, STPG4, BCAT2, FEV, ENSG00000240050, AK2, SEM1, PRPF18, NUDT6, PTS, RAP2A, ENSG00000251003, TPM3,
CCDC38, LEMD3, TPM3P9, P2RX4, MPHOSPH8, TADA3, ZBED8L, DNAJC24, PDZD11, AC090607.5, TAF15, ENSG00000164053, MACIR, KBTBD4, MYO15B, ZC3H13, SERPINB6, CHST12, ADAMTSL4-AS2, CDC25A, RANBP2, CUL7, RPL27A, DUSP22, SNORA21,
ENSG00000262434, MVD, RPLP0, ENSG00000260778, PACRGL, GJC1, ARL6, ZNF473, RND3, RPL34P10, AC090527.3, PTP4A3, POP5, STIL, PLD1, KCTD13, LINS1, TMEM39A, MYL6B, CABYR, SNX33, EEF2, GLT8D1, HMGN1, ENSG00000279879,
MED4, SAFB2, ALKBH1, TMEM79, ADPGK, ZNF511-PRAP1, TCF25, ANKRD33B, SNHG32, SDCBP, DNASE1, PARP4, CTU2, ZC2HC1A, ZNF557, PSCA, PHACTR2, CANT1, TATDN1, CSF1, CTDSP2, PURG, PRR5, PSMA2, PSMD14,
AC010198.1, C17orf114, SV2A, HERC4, UBE2O, SKI, SIRT1, OGG1, LLPH-DT, TRPM7, HSPA4, HILPDA, GABPB2, SLC35A3, NECAB3, AP1M2, BAZ2B-AS1, POLG-DT, NDUFB4, GSTA4, STK38, IKZF4, DRC8, LOC101929408, GMNN,
UBL3, DSE, SERTAD2, ENSG00000203321, MCM7, LOC124904917, AC008115.1, SNHG31, POR, UBL4A, CREBZF, RAP2C-AS1, STK4, AC112236.2, SUGP2, LDLR, AC024884.2, ZEB1, AL358933.1, TMEM258, CAMSAP1, SNX30-DT, LYRM9, LTBP3, LZTFL1,
CMTM6, ENSG00000275674, WTIP, ZNF672, OTULIN-DT, ALKBH3, SEC24B, ACADVL, AC026202.2, NME1-NME2, KIF7, YIF1A, SNAPC2, DCAKD, JPT1, CD72, TIMM17B, HIGD1A, TIMCC, GTF2H3, KATNAL2, SRD5A3-AS1, TXNRD2, STX12, PRR7,
PIGM, PLSCR3, ANKRD34A, HEATR5A, SIRT3, CTR9, HIF1A, RIOX1, CCDC43, TBL2, NUP160, TMX1, ANXA6, EIF5, ATP5IF1, MTERF4, ACAP2, C22orf46P, NDUFB5, ITGB3BP, MED13, MIR6781, IPO11, NSMCE3, AC245884.10,
PAPOLA, PPP2R5D, LIMK1, HSD17B6, MYD88, RPS3, TSPYL5, ZNF277, CRYL1, ENSG00000249572, NYAP1, DTNB, NDUFAF6, SNORA26, FAM91A1, AC005786.2, SLC16A4, ICE2, S100A16, ENSG00000269139, PEX2, PLCD1, CEMP1, COX16, DGAT2-DT,
FGFR1OP2, TUBD1, GRK3-AS1, PSMD2, EFCAB7, USP20, ENSG00000267002, PLEKHF1, ENSG00000273345, SLC35B3, ENSG00000251396, B9D2, PPP1CA, TMEM183A, KRI1, MED23, ATP6AP2, CALM3, DHX29, TRIM5, WWTR1-AS1, ENSG00000260774, MCTP1, RRP8, STMN2,
NEK9, HSPB6, MPPE1, NFATC2IP, PPP3CB-AS1, AC004839.2, AC010326.3, TUBGCP3, REL-DT, NCKAP5L, TPM2, SCARNA17, ENSG00000233797, PMS2P4, SEPTIN11, GNL2, CARS2, OSBPL6, TMED10, FLCN, SECISBP2, PLA2G6, BBX, DHCR24, GPR137,
ENSG00000264066, CYBRD1, WDR36, CFAP57, SF3B6, ZNF710-AS1, POLR2D, ENSG00000249240, MYEF2, ZNF552, SNORA2A, AMDHD1, TMEM256, NABP1, CHKA, ENSG00000248235, DLAT, DOCK7-DT, MALSU1, MALT1, C5orf34, TEF, POLD3, ARHGAP21, AF121898.1,
MED1, STK11, ENSG00000258658, AC103591.3, AC027307.1, PARD6G, OSCP1, ARL6IP1, PSMB1, UHRF1, ZBED4, CNTNAP1, MIR194-2HG, ENSG00000224861, TSTD1, GSS, APBB2, ESRP2, AL136982.7, ZNFX1, MIR4530, PDSS2, CNOT4, SLC15A4, UBE2D2,
HINFP, WDPCP, CFAP97, PIGT, SPOPL, FNBP1L, PIMREG, BMI1, LOC124900339, PABIR1, GTF2B, AFF4, INTS12, XPO1, PPP2R1B, EIF2B1, MIB1, MCOLN2, RIF1, ELF1, DCXR-DT, COPS4, NUDT13, MRPS31P5, ENSG00000271779,
ZNF514, LMO7, DGCR8, AKAP5, ALG10, B4GALT1-AS1, BCAR1, NFKBIA, ENSG00000232065, CAPZA2, ENSG00000258503, PITPNA-AS1, MRPL16, ENSG00000221990, ENSG00000245958, PARAIL, UGCG, HMOX1, RAB11FIP3, SERGEF, YOD1, GREB1, ENSG00000280186, TINF2, TIMP2,
HMGN2, CHRNA5, PDCL3, NKIRAS1, NDST2, ATP6V0D1, C9orf78, PABPC4, LOH12CR2, POU2F1, POLR3B, YRDC, ALDH7A1, HSPB1, XRN1, TMEM106B, ACVR2B, FDXR, SNORD54, ZBTB45, IL10RB, CREB1, DYNC2I2, TRIM4, ENSG00000230124,
MSRB1, RAVER1, BABAM2, SMAD4, ENSG00000267314, MIA2-AS1, BRK1, VCPKMT, LINC01503, ATG7, RPL37A, GPRIN1, GMNC, PIGH, SCAF1, ENSG00000259316, SHPRH, ZNF667-AS1, URM1, GNAI2, POMP, PIN1-DT, CD274, PARP8, LOC105371083,
ETNK1-DT, ZNF790, TPP2, DMWD, DCAF11, EIF3E, DENND10, NPHP3, ENSG00000242337, NGRN, ENSG00000279063, MAGOH, MCL1, PALD1, PPIF, SPATA20, KDSR, SNX13, HNRNPDL, SOX13, DLC1, EFTUD2, DTD2, ORC5, PPM1K-DT,
GAA, UBA3, NCBP1, ENSG00000260213, BCCIP, SCARB1, HS2ST1, URB2, TOP2A, KEAP1, MAPK14, SEMA4F, AL160291.1, SLC48A1, NSUN5, SRP68, PDXP-DT, PFDN5, METTL2A, RPL30, ENSG00000197912, AMER1, ENSG00000265257, SAFB, PHB2,
CSNK1D, AC137630.3, MLEC, IL18, LNPK, CEP20, RNF217, DIXDC1, B4GALNT1, ENSG00000236519, AL033528.2, TRIM44, PRDM11, ZNF84, TUBA1B, RPL37, ARL10, GALK2, CCT4, PLEKHM3, ANKRD13C-DT, AMPD2, C19orf48P, MTA2, KLHL12,
HMGCL, SGMS1, ZCCHC17, ZSCAN12, ATP6V0A2, AL359711.2, DIAPH3, AL020997.2, SRSF3, ENSG00000196605, C1orf122, MAML1, CT66, DPAGT1, FBXO7, MTCH1, KIF2A, AL031665.2, HGH1, SAV1, MILIP, POLR2J4, TCEA1, DPY19L4, RNF187,
H2BC20P, GMPPB, CCNB3, COMMD2, GPX1, ITFG2, SNHG20, SNX8, INO80B, CNOT10, CEP120, AC015813.4, ENSG00000270604, AC080013.5, DDX39B-AS1, C10orf88B, MPP3, ASCC3, TSPAN17, BIRC5, HIRA, TTC7A, VDAC3, DNAH17, PARK7,
TSPYL4, MIR193A, HMG20A, USP15, SLC35A1, DYNC1LI1, KDSR-DT, POC5, FBXO34, ENSG00000245904, PPP2R5A, TP53I3, IARS2, ADAM10, RPPH1, TRIP11, ARF4, BTF3L4, PITHD1, DDX21, PSMA4, AP000769.2, RESF1, LRRC71, EMP1,
ARIH2, HEATR5B, MLYCD, RPTOR, DDX19A, GPS2, MTMR10, GPAT4, ZKSCAN2, BUD23, FAM13B, DAPK3, FARSA, DMKN, TTC12, TARS1, ST7L, ZNF281, NSMF, TSC22D2, ENSG00000253603, AC005046.1, TMEM68, VPS37B, RASSF8-AS1,
PRDX3, BUB1B, ENSG00000279306, CDR2, FANCI, ENSG00000255965, GULP1, MASTL, AC005972.1, APP-DT, SLC12A9, UBE2V1, RPUSD4, LILRB3, MCTS2, TEAD2, SLC26A1, FBXO46, ENSG00000260519, ALDH2, CEP83, ZNF671, ENSG00000256566, RNPC3, ZNF232,
TRAM2, ENSG00000223475, DNASE2, LRATD2, ANKRD33BP1, KCTD9, NIPSNAP2, LINC01275, EXOSC10, CAMLG, ADIPOR2, RPS10-NUDT3, ENSG00000223546, AFG2B, TRIM25, ENSG00000220804, LIN52, USP24, GORASP2, MAP4K2, KHSRP, EXT2, ENSG00000248101, CRCP, LOC124902108,
ABR, CASZ1, EDF1, ARHGAP29-AS1, NKRF, TSG101, EEF2KMT, TTC39A, ARHGAP22, FOXJ3, ANKRD20A5P, PTCD2, RRP7BP, CHML, NDUFA11, PGAP1, SNUPN, ENSG00000267322, PTPDC1, G3BP1, ACYP2, KLF13, NAPB, CHD1L, DNAJB4,
AL627171.1, ENSG00000212978, RHBDF1, MT1E, RBAK, AC055811.1, RPL15, PARP1, MIR6786, POFUT4, LRRIQ3, FKTN-AS1, LSM14B, BRF2, EIF3H, COQ8B, RAD51-AS1, ZSCAN32, LDB1, ZNHIT1, CAV1, WBP1, FRG1FP, ENSG00000105793, SLC22A4,
ENSG00000250222, ENSG00000263873, LRRC47, RAB7A, HDAC4, CPT2, PLGRKT, PODXL, AC015813.1, CCT5, ZNF346, PARVB, PPIH, CA13, ERGIC2, AC008825.1, ODR4, BLTP2, PSMA1, ZNF77, ATP5MF, CDC50A, AC135178.4, CCDC77, UTP4,
PSMB9, CCDC13, ENSG00000272921, POLA2, ATG16L2, SPTBN4, THOP1, TMED7, UNC119, RAD1, POP4, ENSG00000159216, CASTOR3P, NTPCR, HSPA14, PFDN2, VASN, SATB2, TMEM132B, MLF1-DT, REST, WDR4, FAM187A, MTREX, XXYLT1,
NFU1, TBC1D2B, ENSG00000249650, PPIL2, ENSG00000226386, SCMH1, GOLGA4, PUS7, RPS8, PHC2, ARGLU1, MAK16, PES1, NMT2, TP53, CYB561, WDR55, ZNF140, TRMU, LTBP2, METTL1, SLC16A6, ICA1L, RTEL1, ZNF620,
ENSG00000181135, UBL7-DT, CD109-AS1, IKZF2, SERTAD4, RIMOC1, SNORD50B, SAMD8, GGA3, PSMD6, ZNF615, CD55, KIF27, ENSG00000273677, C20orf144, SNORA50C, KIRREL1, CHLSN, LOC105369147, DSTYK, LOC105369728, DGKE, MACROD1, CTF1, CHUK,
TDP1, ZNF641, TGOLN2, NENF, ENSG00000267676, CEP350, SZRD1, DLGAP1-AS6, ZDHHC17, NECAP1, UQCRFS1-DT, SEC61G, YAP1-DT, LUZP1, AC090510.3, SLC39A1, ETFRF1, DCTN6-DT, VPS28, KLHDC2, USP4, GRK5, CYFIP2, STOX1, RFT1,
RAB30-DT, GSTK1, MAP4K5, UBAP1, ENSG00000258376, VPS51, POLE4, AC093503.1, WIPF2, CDC42SE1, ENSG00000231304, ENSG00000200084, B3GALT9, RNY1P9, KDM5B, DPY30, ATN1, LINC00667, RABGGTB, ENSG00000255921, CPS1, BRAP, SETD9, EDEM1, SH3BP5-AS1,
ACAP1, MIOS, CENPH, RTN4, ZSCAN16-AS1, VPS16, MFSD12, ZNF169, ALDH9A1, GLOD4, AP001269.4, DHRS7B, LETMD1, EMG1, CBLL1-AS1, ZDHHC13, ENSG00000169093, ENSG00000265342, CISD1, TMEM87A, FLNC, LINC02908, ZWILCH, PYROXD1, KDM7A,
CTTN, ENSG00000280417, LAMP1, ENSG00000144785, MTRF1L, SPAG5, JMJD4, PUM1, Z99572.1, ALG13, TRMT10C, GAPDH, HGSNAT, AC099811.5, HIST2H2AA3, RNF169, XKR9, CDC16, PALB2, AGBL5, ZMYM1, AC008735.1, ATP1B1, USP45, SBF1,
KRCC1, NAA35, EVA1A-AS, ENSG00000253695, SPTAN1, CHMP1A, RPL22L1, CEP43, ENSG00000257155, RRM2, COX5B, PGAM2, TMEM165, PPP1R3C, IDNK, WDR13, CHST2, ENSG00000258465, GGCX, TMEM185A, STAMBP, STK11IP, UFSP1, SACK1D, SNORD104,
AREL1, ZNF488, EEPD1, CMC1, THRAP3, BMP5, EXO5, DNMT3B, ENSG00000166272, AC231533.1, NSMCE2, SIDT2, AC022916.1, ASAH2B, PNRC2, PEDS1, TMEM123, RAPGEF3, WARS2, LINC01134, CACNA2D1, THAP6, CCZ1, DUSP18, ENSG00000141979,
ZKSCAN5, ECM1, PKMYT1, STK36, BTBD10, SMG7-AS1, KCTD11, RAD21-AS1, ASH1L, ATOX1, ZNF182, BCAP29, CYP46A1, SMOC1, TSLIG1, WNK1, BDP1, AF129075.2, LINC02899, IKZF5, SEC14L2, LINC01703, SMC5, NAGA, ANKRD46,
TMEM248, SREK1, ENSG00000279673, METTL26, FRG1-DT, NLGN3, EMG1-1, RBM26-AS1, KDM4A, TRIB2, RYK, DDX10, NRIP3, NDUFA6, CHP1, DET1, TRIM45, LY6E, EHD4, PLPP5, SLC9B2, PQBP1, ENSG00000278773, NRBP1, SMIM20,
WWP2, NBPF1, DIAPH1, MAP2K2, SDC4, RDM1, SMPD4, ZBTB44-DT, FCHO2, STRN, RPL29, UNKL, AC008264.2, C18orf32, MIR150, RABAC1, ENSG00000213904, CHURC1-FNTB, SLC11A2, CDK10, SLC67A2, SMIM13, ENSG00000253618, HAUS4, ARHGEF1,
SLC25A24, BMP4, RAB5IF, ENSG00000238287, AL691403.2, MAT2A, ENTPD5, ENSG00000228015, MNT, ETV4, ZNF687, CUL5, PCOLCE2, CHKB, MIOX, PPP1R12C, KDM3B, POLR3D, DDX27, FDFT1, POLR3H, ENSG00000273217, DUSP8, RABGEF1, ORAI2,
PRRC2B, PLEKHH1, ARPC4, GOLPH3, PIAS3, NOCT, CHMP3, STARD3NL, TMEM91, PPP6R2, RASA3, HIBADH, ENSG00000264538, KATNA1, LOC124904642, RNF38, EID1, CCDC15, SPAG1, BORCS5, ZNF207, MKRN2, SPDL1, SNORD59A, NR1D2,
DUSP16, COL4A1, SLC5A6, VMP1, ZBED5, ENSG00000244573, ZBTB10, RNU6-264P, NDUFB6, PRR3, AP001432.1, MKKS, RTCA, RGS19, PTPRH, LOC100131465, SEC11C, DNAJB9, PSME2, EPM2A-DT, ANKRD13C, SNHG12, ENSG00000226944, ITGA3, ANO10,
PANK1, UQCC4, DNAJB11, FES, ENSG00000228709, TIGD2, ARPP19, RNF141, AL109811.4, TSC22D4, EEIG2, RCC1L, ATAD2, CYFIP1, AP3D1, STAM2, GSDMD, ENSG00000264187, TRAPPC10, ENSG00000216775, PTAFR, GEMIN5, GARRE1, CARD8, EIF2AK3,
ITM2B, AC005696.1, AC117394.2, JAGN1, CD2BP2, AC001226.1, AC092953.2, PNO1, SLC6A8, PPP1CC, MIR4734, MRPL14, ZNF23, CPB2-AS1, KCNK7, TMBIM1, SIRT7, ENSG00000260475, ENSG00000247735, ENSG00000255254, DNM1L, AC008572.1, STAG3L4, ENSG00000262670, SF3B2,
APPL1, RASGRF1-AS1, INPP5K, CCS, SPSB1, TRIP6, LOC101927572, MIPOL1, ARPC4-TTLL3, ENSG00000224032, TTK, ENSG00000255517, TYSND1, AKAP17A, PSENEN, CCDC51, SELENOT, BDH2, PFDN4P1, ZDHHC6, NBR2, ASS1, LAMB2, ZMYM6, ENO1-AS1,
ENSG00000272662, ZNF26, ARIH1, DHTKD1, DCAF1, ENSG00000263212, H2AZ1, TEFM, GIPC1, DANCR, SLX9, AC005546.1, LOC124906712, TENT5B, TTC14-DT, HSPA9, HMGA2, INHA, RRM1, METTL25B, PUM2, PIGU, HPS5, PCMT1, PPCS,
MCRIP1, PCF11, DIP2A, SGSM2, TELO2, POLR1E, AC055764.2, SNORA68, CXorf38, MADCAM1, AL512604.3, RPS10, ENSG00000245750, MIA3, PCID2, FPGS, AC245052.1, TMEM126A, HBS1L, ZMYM4, RIC8B, URGCP, MAP6D1, ENSG00000271040, NUP155,
REV3L, MXD1, COL5A1, UQCRC2, GLUD1, GCH1, ZC3H3, GRHL1, MTERF1, MRM2, ZCWPW1, PACSIN3, HSDL1, HNRNPH1, HERPUD2-AS1, AGK, TRUB2, MCM2, CAPN11, SAP18, DKK3, CLTCL1, FIS1, PCNX2, MAP3K7,
TMA16, FAM221B, CHRAC1, DOLK, EFCAB6-DT, EPB41L3, ZSWIM1, SEC24D, BAZ1A, ZNF616, LMNA, HK2-DT, UBIAD1, SNRPB2, SRFBP1, WDR19, ENSG00000235214, EIF3F, MCPH1, MAP3K2-DT, SNHG7, C2orf48, ZDHHC23, RBMS1, ZNF326,
HEMK1, ENSG00000231160, BYSL, BCKDHA, FAM86EP, MFSD6, RAD51, ACYP1, C7orf25, IFT27, ELMOD2, C22orf23, COQ8A, ODAD3, TMEM35B, RNU5D-1, NBEA, PDCD6, MOB4, H2AC12, CEP135, ENSG00000233246, SHPK, FOXK2, JUNB,
SNORD55, TMEM14B-DT, TM4SF1-AS1, RRP15, ZNF697, NBR1, ENSG00000272657, ACO2, MIR3178, UTP6, GPBP1L1, ZNF195, C17orf75, CEP83-DT, ENSG00000267582, TMEM167A, OBSCN, FAM114A2, PSMC5, GDAP2, ENSG00000223725, NIPA2, PROSER2, PRPF4, AC013394.1,
BCAR3, VSIG10, RGMA, SMG1P5, BCAS2, ARHGEF26, SCAMP5, ZNF318, GLIPR2, ZFAND1, OARD1, DDX59-AS1, BEND3, MINPP1, NUDT9, RPL8, ENSG00000250432, NLGN1, MXD4, AGBL5-AS1, LRP11, ENSG00000259943, AC126763.1, ENSG00000237021, CHURC1,
ZNF496, DIS3L, DNAJC25, EIF3M, LOC105369167, SPEN-AS1, SDCCAG8, TNPO3, EPHA5-AS1, USPL1, ZNF529, PMS2, HCG20, ATXN2, CFAP53, MCUR1, BAP1, PELP1-DT, PWWP2A, DNAJB6, AIMP1, DHX58, NUP43, AL513211.1, HBP1,
AC211476.2, WDR46, EPCAM, MGAT3, BSDC1, NET1, RFESD, H2AX, KIN, RPS15, USP10, SEC14L1, RAB13, AC003101.2, COPS8, DNAJB2, SMTN, POLB, RARS1, UBE2W, DCAF13, ENSG00000252139, PAM, RPL7A, ENSG00000253720,
YKT6, AC002310.4, DNAJA1, CA11, SSH2, AC067930.1, NAP1L4, SNX21, MAPK12, AL663074.1, MRPS31, ENSG00000230530, DIS3L-AS1, ARMC9, ATG9A, QRFPR, TAF9, TMEM219, ENSG00000279275, MAPK8IP3, MAPKAPK5-AS1, KLHL7, DDX19B, BRI3, ZNF428,
NDUFAF5, PSMD9, NDUFB8, CRK, ZCCHC7, ATP2A1-AS1, CS, TAF5, SLC25A33, ACLY, AL353771.1, ADAMTS1, HPRT1, MPHOSPH10, AC007881.3, AC093512.1, TRABD2B, PTPN1, RUMY2, DCAF4, CLSPN, THUMPD2, INO80C, PARD6B, STX5,
ZNF335, DDIT4, PTOV1, DUT, C2orf42, ZNF554, KRABD2, ENSG00000272410, MORF4L1, ENSG00000260233, ENSG00000278013, GRIN2C, PAPOLG, CALU, YWHAQ, FRA10AC1, PDIA5, TYW5, ENSG00000234690, SFMBT1, RPS6, SRSF4, NR1H2, LYPD6, MAPKAP1,
MAP3K11, PPIC, PEX10, MORF4L2, C16orf86, WASHC5, RNF146, PAIP1, NSD3, NCAPD3, ARAP2, CALR, FGF14-IT1, GRB10, SNRPA, PUM3, VKORC1L1, ABCB10, ENSG00000272752, LOC101929372, PDCD6IP, PAIP2B, SMG1, TACC3, RBM25,
MRPL35, ATP13A3, FAM193B, JPH4, PFKFB2, AGA, SRRM2, KMT5B, CORO7, ROCK2, ZNF691-DT, MAN1A2, BLTP1, SOCS7, SMG1P3, LRRC41, TIMMDC1, RNASEH2B, SLC25A26, SMC4, KYAT1, ICMT-DT, TRA2A, QRICH1, ITPKA,
DHX32, CDK14, EPS8, ENSG00000279453, ENSG00000261821, PFKFB3, LIMA1, ALKBH6, EGFLAM, BLOC1S5, CRAMP1, ZNF800, FAM217B, AL031600.3, YLPM1, CDKL1, RNU11, ZFP90, MAP2K5, ANKRD54, ENSG00000272916, PLD2, AKAP11, B4GALT3, RPS6KL1,
ENSG00000236514, SPAG17, SPIN3, NORAD, PRDM4, NBEAL1, PHF20L1, HNRNPR, GNAI1, ENSG00000228358, LINC01429, GIPC2, CLK1, AK5, CXXC1, BAIAP2-DT, GPATCH2L, NUDT5, UBE2E3, MMRN2, BMS1, CEMIP2, CLEC16A, HERPUD1, GTF2H1,
RAB31, LETM1, SH2D5, ENSG00000250264, COPS2, BRD2, WBP11, EXOSC5, COTL1, ENSG00000281311, TBC1D24, ATF5, NOC4L, WASHC4, LRPPRC, TMX3, CALM2, KLHL28, FAH, SNORD84, ANKHD1-DT, ANKLE2, ZNF343, HECTD2, DGUOK,
PPFIA3, NME6, KPNA2, MCAM, KDM1B, TGFBI, BRPF1, FOXRED2, STIM1, SWAP70, AC090023.2, SCOC, WWOX, ACVR1, LFNG, ZNF691, PHYHD1, ALDOA, VPS8, RORA-AS1, MRPL13, ETNK1, AZI2, TIGD1, SLC38A7,
TMEM179B, ENSG00000260483, VPS39, ARL5B, TPRN, RBM27-POU4F3, TEX30, ENSG00000248925, TRIM23, NME4, MCCC2, TXNL4B, AURKA, WNK3, ENKD1, MAFK, AL359397.1, AL390860.1, PDCD5, UTRN, TRIM24, SNRNP48, DUSP2, LOC100996437, AC069185.1,
SNORD48, BFSP1, SRRT, POLH, ABCF1, TAF6L, TCTA, PSKH1, SMAD6, KRTAP21-3, AC068724.1, RNU6-1024P, IL1RAP, PIN1, MICALL1, CLN5, NSFL1C, ZNF345, PAQR8, ARRDC3-AS1, CRYM, BAIAP2, SLC9A5, PARP11, ABALON,
TBCC, GOT2, BET1, NPTN, SNORD15A, RCOR3, BMS1P17, ABCD4, PXN-AS1, ACIN1, ENSG00000228624, AC023790.2, AL157813.1, SNAPIN, B4GALT7, VPS9D1, RABGAP1, MANF, RPL35, FBXO17, ENSG00000228065, DIABLO, MIR4664, VRTN, RHOC,
AFF1, PRKDC, NDUFS8, PPP4R3A, LRRC57, PRR4, SNORD43, ENSG00000120709, C1QL1, MIR181A2HG, RAP2B, NSUN6, NUCLEOLIN, AURKAIP1, FBXO48, PSD3, RICTOR, AC019211.1, PEX16, SLU7, ENSG00000270876, TAF2, SNRK, TLX2, AC022364.1,
ZNF410, CCDC93, RRP1, C1GALT1, USP19, ICMT, CLEC11A, RWDD1, AP4S1, GANC, LOC105370921, FCSK, TUBB, ENSG00000256950, SYNJ1, FLAD1, ACSBG1, GSTM4, RBPJ, ST20-MTHFS, SDHAP2, MTF2, AIRIM, TEAD4, PRKD2,
PRDX1, TSPAN14, LPIN3, GPSM2, TIMM50, MRC2, ARL8B, LOC124900193, PIK3IP1, PHF1, GTF3C2, TFAM, TEX38, H1-10, MIR4727, SCRIB, ENSG00000163602, ENSG00000231466, COL19A1, AC087752.3, MAP3K20, FKBP4, AC098934.4, SCAMP1, LOC100419928,
HOXA9, ARFGEF2, ENSG00000259595, CNEP1R1, KCNIP3, PIK3C2A, FAM120AOS, AL139099.1, CLIP4, YME1L1, NUP214, ZNF766, VPS26B, ILF3, PRIMPOL, TM4SF19-AS1, TMEM50B, NOAZFP, HDGF, H4C16, HSPA1B, ARHGEF19, YBX2, CINP, MIR3181,
SGTB, ZNF358, LIPT2, MUTYH, PPP5C, STT3A, SC5D, TMCO1, GSTCD, CCDC138, NPAS2, PREX1, SPARC, ZFP41, AP2S1, TMED5, ARHGAP31-AS1, ENSG00000253553, POLG2, ENSG00000283663, FTCD, SLC25A38, NOB1, GEMIN7, ENSG00000235420,
TMEM250, LETM2, CES2, MRI1, NEK2, GUK1, SPATS2L, ENSG00000233203, AL353801.3, RNA5SP146, DHRS7, FBXW2, MAP3K3, SLC5A2, SMARCAD1, TRMT61B, ENSG00000186184, MRPS23, RPS15A, DPM1, WDR47, DBNL, KIFC1, TRIM37, TAF1A-AS1,
ZC3H18, MARCHF8, BCL7B, CHPF, MED26, UXS1, OFD1, MDC1, SGSM3, AUH, ENSG00000224441, FAM76B, ADAMTS3, ZNF573, DYRK1A, ERI2, AC020765.2, CCDC163, SYNGAP1, IRF1, AC008686.1, ENSG00000266202, BLM, SVIL-AS1, OGA,
IQCC, RAB8B, ZFP91, SLTM, ENSG00000255432, NF2, GPHN, ENSG00000111780, UBE2V2, VAT1, RNF7, ENSG00000249740, HMMR, STEAP3, TOR1AIP1, MIR4449, KDM7A-DT, SLFN5, HJURP, ENSG00000277602, ENSG00000282995, ANXA2, SAP30-DT, INSIG2, ZNF782,
NADSYN1, DGAT2, ING3, ENSG00000242073, C1orf74, ENSG00000220848, AC017100.1, TSPYL1, ANP32A, KCTD10, MGRN1, C22orf39, MTFR1, RFC1, MRNIP-DT, TMEM254, FBXW9, GLO1, ENSG00000261604, RPE, NXNL2, MCM9, ENSG00000238123, MRPL53, PYGB,
NISCH, ENSG00000275646, NAV2, MUS81, EIF2AK4, MHENCR, HEXD, RUSF1-DT, OPN3, SH3GLB1, OSTM1, SHISA2, NCAPH, ZNF518B, ENSG00000282836, NUP50, CEBPZ, TFE3, DRC4, CDIP1, RSPH10B, MARVELD1, THBS3-AS1, LYPLA1, TMEM128,
H2AZ2-DT, KIF4A, CDK11A, ATRAID, FNBP4, APOLD1, SLC35B2, ADCK1, DHRS13, IPO4, ELL2, BBS10, TMEM131L, ENSG00000247317, ACP6, BDH1, TAP2, MOB1A, PAPSS2, PHYH, AP002433.1, CSE1L-DT, TMEM154, SEC23A, ZAR1L,
CETN3, DERL3, HAR1B, PGK1, SLX4IP, UBXN7, C19orf38, RPP40, SRRD, IFT25, SPHK2, EPRS1, GORAB-AS1, DUS1L, ENSG00000258186, COX11, ZNF529-AS1, DRG2, LRRC1, PDE6D, SLC24A1, SOCS4, DCLRE1C, ENSG00000272896, NABP2,
GATAD1, AC008443.3, TZMP1, LZIC, TAF3, ENSG00000238290, MAGOH-DT, SLC43A3, CBR4, HNF4G, ENSG00000254635, PNKD, LOC388282, RNVU1-2A, PPP5D1P, LRBA, PARGP1, DCP1A, EPC2, TIMM10B, DHX40, AL355075.4, OTUD6B, ZNF527, MAX,
PIGP, CACNB1, FHL1P1, TBC1D13, SLC7A6, SRP19, C11orf98, TRIM6-TRIM34, ATP13A4, ILK, PRRG2, HSF5, ARL15, SBDSP1, LENG8-AS1, DNAJC14, ZNF546, VPS13C, TBP, FTSJ3, CDK16, TSPAN3, ENSG00000232480, GAR1, TSNAX-DT,
TMEM126B, GRID1, GPRC5A, ENSG00000226220, SMARCD2, FGF18, ADAMTS10, TAF5L, AC090912.1, NFE2L2, RUVBL2, GTF2IRD1P1, POLR1HASP, MRPL27, SNX25, NDUFA9, AC010976.1, NPRL2, GAS5, ZNF543, ZNF34, ARL6IP6, TCP11L1, SLC61A1, AC068831.6,
PELI1, FADS3, PPP3CC, TFIP11, AC092944.1, NANP, SRSF6, FPGT, GABPB1, AHDC1, SENP5, CSTF2T, AL360012.1
